Organism: Rattus norvegicus
Source: Gene Ontology annotations
Aspect: cellular component
Evidence codes: IBA biological aspect of ancestor; IDA direct assay; IEA electronic annotation; ISO sequence orthology; ISS sequence or structural similarity

Genes annotated directly (13):
- Aplf (aprataxin and PNKP like factor): is active in, ISO | located in, ISO
- Aunip (aurora kinase A and ninein interacting protein): is active in, IBA | located in, ISS; ISO
- Cul5 (cullin 5): located in, ISS; ISO
- Eloa (elongin A): located in, IDA PMID:28292928
- Ercc6 (ERCC excision repair 6, chromatin remodeling factor): is active in, ISO | located in, IEA; ISO
- Firrm (FIGNL1 interacting regulator of recombination and mitosis): is active in, ISS; ISO
- Hpf1 (histone PARylation factor 1): is active in, ISO | located in, ISO
- Hrob (homologous recombination factor with OB-fold): located in, ISS; ISO
- Kat7 (lysine acetyltransferase 7): located in, ISS; ISO
- Parp1 (poly (ADP-ribose) polymerase 1): is active in, IEA; ISO | located in, ISS; ISO
- Parp2 (poly (ADP-ribose) polymerase 2): is active in, ISO | located in, ISO
- Traip (TRAF-interacting protein): is active in, IBA | located in, ISO
- Uvssa (UV-stimulated scaffold protein A): is active in, ISS; ISO

Genes annotated directly: is active in, IEA; ISO (11):
Atr Ercc8 Helq Macroh2a1 Mms22l Polk Polq Rev3l Spindoc Topbp1 Xpc

Genes annotated directly: is active in, ISO (6):
Chd1l, Ddb2, Rbx1, Mad2l2, Sirt6, Xrcc1

Genes annotated directly: located in, ISO (31):
Cbx1 Cbx3 Cbx5 Exd2 H2ac1 H2ac10 H2ac12 H2ac18 H2ac20 H2ac21 H2ac23 H2ac25 H2ac4 H2aj H2ax Hist1h2ac Hist1h2af Hist1h2ah Hist1h2ai hist1h2ail2 Hist1h2al1 Hist1h2an Hist2h2aa2 LOC100910554 Nkx3-1
Oard1 Rfwd3 Rpa1 Slfn9 Wdr76 Xrcc5

Genes annotated directly: located in, IEA; ISO (7):
Adprs, Zmynd8, Chd4, Ubqln4, Aff1, Parp9, Rev1

Further genes annotated to more specific terms (94):
Actr2, Actr3, Aim2, Arpc1a, Arpc2, Arpc5, Asf1a, Atf2, Atm, Brca2, Brd9, Brme1, Cdkl5, Cgas, Cyren, Ddb1, Dmc1, Dynll1, Epc1, Esco2, Fh, Helb, Hells, Htatsf1, Hus1,
Iffo1, Inip, Ints3, Kat5, Kdm4d, Lmna, LOC102557137, Mbtd1, Mdc1, Mre11, Nabp1, Nabp2, Nbn, Nhej1, Parp3, Paxx, Peli1, Phf1, Pnkp, Polh, Poll, Prpf19, Rad17, Rad18, Rad50,
Rad51, Rad52, Rad54b, Rad54l, Rbbp8, Rhno1, Rif1, Rnf138, Rnf138l1, Rnf168, Rnf169, Rnf8, Rpa2, Rpa3, Rpa3l1, Samhd1, Setmar, Shld1, Shld2, Shld3, Sirt7, Slf1, Slf2, Smarca5, Smarcad1,
Smarcal1, Smc5, Smc6, Smchd1, Spo11, Stk38, Timeless, Tonsl, Tp53, Tp53bp1, Ufl1, Uimc1, Vcp, Was, Wdr70, Wrap53, Xrcc4, Zbtb7a, Zgrf1

GO term: site of DNA damage
A region of a chromosome at which DNA damage has occurred. DNA damage signaling and repair proteins accumulate at the lesion to respond to the damage and repair the DNA to form a continuous DNA helix.
Identifier: GO:0090734
Parent terms: is a cellular anatomical structure; part of chromosome
Child terms with annotated genes: site of double-strand break (123)
